Structure: anterior spermathecal-uterine valve cell
Species: Caenorhabditis elegans
Database: Alliance of Genome Resources curated wild-type expression
Description: Valve made of a single syncytium cell of four nuclei, connecting spermatheca and uterine of anterior arm of hermaphrodite gonad.
Identifier: WBbt:0006866
Parent terms: is a spermathecal-uterine valve cell; part of anterior spermathecal-uterine junction

Genes expressed here (11):
- let-7 (ncRNA): (Nematoda Life Stage, in situ reporter) PMID:18981266
- mir-243 (ncRNA): (Nematoda Life Stage, in situ reporter) PMID:18981266
- mir-71 (ncRNA): (Nematoda Life Stage, in situ reporter) PMID:18981266
- lin-4 (ncRNA): (Nematoda Life Stage, in situ reporter) PMID:18981266
- mir-259 (ncRNA): (Nematoda Life Stage, in situ reporter) PMID:18981266
- mir-83 (ncRNA): (Nematoda Life Stage, in situ reporter) PMID:18981266
- mir-786 (ncRNA): (Nematoda Life Stage, in situ reporter) PMID:18981266
- mir-246 (ncRNA): (Nematoda Life Stage, in situ reporter) PMID:18981266
- mir-240 (ncRNA): (Nematoda Life Stage, in situ reporter) PMID:18981266
- mir-84 (ncRNA): (Nematoda Life Stage, in situ reporter) PMID:18981266
- mir-53 (ncRNA): (Nematoda Life Stage, in situ reporter) PMID:18981266
